GO term: histone H3K4 demethylase activity
Species: Arabidopsis thaliana
Database: Gene Ontology annotations
Description: Catalysis of the removal of a methyl group from a modified lysine residue at position 4 of the histone H3 protein.
Identifier: GO:0032453
Synonyms: histone demethylase activity (H3-K4 specific); histone demethylase activity (H3K4-specific); histone H3-K4 demethylase activity; histone H3-methyl-lysine-4 demethylase activity
Parent terms: is a histone H3 demethylase activity
Child terms with annotated genes: histone H3K4me/H3K4me2/H3K4me3 demethylase activity (8)
Aspect: molecular function
Evidence codes: IDA direct assay; IEA electronic annotation; IMP mutant phenotype

Genes annotated directly (4):
- JMJ18 (Transcription factor jumonji (jmj) family protein / zinc finger (C5HC2 type) family protein): enables, IDA PMID:22536163; IEA
- MEE27 (Transcription factor jumonji (jmj) family protein / zinc finger (C5HC2 type) family protein): enables, IEA
- JMJ14 (JUMONJI 14): enables, IDA PMID:20177424; IDA PMID:20202164; IMP PMID:31429787
- AT1G63490 (transcription factor jumonji (jmjC) domain-containing protein): enables, IDA PMID:31038749; IMP PMID:31038749

Further genes annotated to more specific terms (4):
ELF6 PKDM7D REF6 AT2G38950
